Phenotype: abnormal nervous system electrophysiology
Species: Mus musculus
Database: Mouse Genome Informatics, Mammalian Phenotype annotations of single-gene genotypes
Description: any functional anomaly of the nervous system as it relates to conduction of electrical impulses
Identifier: MP:0002272
Parent terms: is a abnormal nervous system physiology
Child terms with annotated genes: abnormal afterhyperpolarization (17); abnormal single cell response (35); abnormal summary potential (3); abnormal nerve fiber response (16); abnormal brain wave pattern (68); abnormal action potential (134); abnormal nerve conduction (61)

Genes whose perturbation gives this phenotype (119):
- Abcd2 (ATP-binding cassette, sub-family D member 2): Abcd2<tm1Apuj>/Abcd2<tm1Apuj> PMID:16223892
- Ap3m2 (adaptor-related protein complex 3, mu 2 subunit): Ap3m2<tm1Ohno>/Ap3m2<tm1Ohno> PMID:15492041
- Arc (activity regulated cytoskeletal-associated protein): Arc<tm1Stl>/Arc<tm1Stl> PMID:16873068
- Arx (aristaless related homeobox): Arx<tm1.1Ics>/Y PMID:29659809
- Asic2 (acid-sensing ion channel 2): Asic2<tm1Wsh>/Asic2<tm1Wsh> PMID:11069180
- Asic3 (acid-sensing ion channel 3): Asic3<tm1Wsh>/Asic3<tm1Wsh> PMID:14659506
- Atp1a2 (ATPase, Na+/K+ transporting, alpha 2 polypeptide): Atp1a2<tm2Kwk>/Atp1a2<tm2Kwk> PMID:15564586; Atp1a2<tm1.1Tmklh>/Atp1a2<+> PMID:26911348; Atp1a2<tm1.1Gica>/Atp1a2<+> PMID:21731499
- Atpsckmt (ATP synthase C subunit lysine N-methyltransferase): Atpsckmt<em1(IMPC)J>/Atpsckmt<+> PMID:37944527
- Bdnf (brain derived neurotrophic factor): Bdnf<tm1Krj>/Bdnf<tm1Krj> PMID:22492034
- Btbd9 (BTB domain containing 9): Btbd9<tm1d(EUCOMM)Wtsi>/Btbd9<tm1d(EUCOMM)Wtsi> PMID:32446853
- Cacna1a (calcium channel, voltage-dependent, P/Q type, alpha 1A subunit): Cacna1a<tg>/Cacna1a<tg> PMID:572084; Cacna1a<tg-4J>/Cacna1a<tg-4J> PMID:18597946; Cacna1a<Tg-5J>/Cacna1a<+> PMID:18597946; 5 more
- Cacna1b (calcium channel, voltage-dependent, N type, alpha 1B subunit): Cacna1b<tm1Hssh>/Cacna1b<tm1Hssh> PMID:19004821
- Cacna1i (calcium channel, voltage-dependent, alpha 1I subunit): Cacna1i<em1Jqp>/Cacna1i<em1Jqp> PMID:32066662; Cacna1i<em2Jqp>/Cacna1i<em2Jqp> PMID:32066662; Cacna1i<em1Jqp>/Cacna1i<+> PMID:32066662
- Cacna2d2 (calcium channel, voltage-dependent, alpha 2/delta subunit 2): Cacna2d2<du-2J>/Cacna2d2<du-2J> PMID:17135419
- Calb1 (calbindin 1): Calb1<tm1Mpin>/Calb1<tm1Mpin> PMID:9037080; Calb1<tm1Mpin>/Calb1<+> PMID:9037080
- Calb2 (calbindin 2): Calb2<tm1Map>/Calb2<tm1Map> PMID:10220453; Calb2<tm2.1(cre/ERT2)Zjh>/Calb2<tm2.1(cre/ERT2)Zjh>
- Cdkl5 (cyclin dependent kinase like 5): Cdkl5<tm1.1Joez>/Y PMID:23236174
- Chd8 (chromodomain helicase DNA binding protein 8): Chd8<tm1.1Csbd>/Chd8<+> PMID:30104731
- Chn1 (chimerin 1): Chn1<mfy>/Chn1<mfy> PMID:17719550; Chn1<tm1.1Ito>/Chn1<tm1.1Ito> PMID:17719550
- Chrm1 (cholinergic receptor, muscarinic 1, CNS): Chrm1<tm1Jwe>/Chrm1<tm1Jwe> PMID:11856534
- Chrnb2 (cholinergic receptor nicotinic beta 2 subunit): Chrnb2<tm1Jpc>/Chrnb2<tm1Jpc> PMID:15456819
- Clock (clock circadian regulator): Clock<m1Jt>/Clock<m1Jt> PMID:21123577
- Coq8a (coenzyme Q8A): Coq8a<tm1.1Ics>/Coq8a<tm1.1Ics> PMID:27499294
- Ctcf (CCCTC-binding factor): Ctcf<em1Hyao>/Ctcf<em1Hyao> PMID:38951485
- Cul3 (cullin 3): Cul3<em1Limi>/Cul3<+> PMID:33727673
- Dgkg (diacylglycerol kinase, gamma): Dgkg<tm1Yash>/Dgkg<tm1Yash> PMID:32033984
- Dlgap4 (DLG associated protein 4): Dlgap4<Gt(XH723)Byg>/Dlgap4<Gt(XH723)Byg> PMID:30664629
- Epb41l3 (erythrocyte membrane protein band 4.1 like 3): Epb41l3<tm1.1Jglt>/Epb41l3<tm1.1Jglt> PMID:21966409
- Fgd4 (FYVE, RhoGEF and PH domain containing 4): Fgd4<tm1.1Ics>/Fgd4<tm1.1Ics> PMID:23171661
- Fgf14 (fibroblast growth factor 14): Fgf14<tm1Dor>/Fgf14<tm1Dor> PMID:18930825
- Frmd5 (FERM domain containing 5): Frmd5<em#Yuw>/Frmd5<em#Yuw> PMID:38228891
- Fzd2 (frizzled class receptor 2): Fzd2<tm1.1Nat>/Fzd2<tm1.1Nat> PMID:20940229
- Gabbr1 (gamma-aminobutyric acid type B receptor subunit 1): Gabbr1<tm1Bet>/Gabbr1<tm1Bet> PMID:11498050; Gabbr1<tm1Pngl>/Gabbr1<tm1Pngl> PMID:11414794
- Gabbr2 (gamma-aminobutyric acid type B receptor subunit 2): Gabbr2<tm1Bet>/Gabbr2<tm1Bet> PMID:15240800
- Gabrd (gamma-aminobutyric acid (GABA) A receptor, subunit delta): Gabrd<tm1Geh>/Gabrd<tm1Geh> PMID:18667149
- Gabrg2 (gamma-aminobutyric acid type A receptor, subunit gamma 2): Gabrg2<tm1.2Rmac>/Gabrg2<+> PMID:33582225
- Gabrr1 (gamma-aminobutyric acid type A receptor subunit rho 1): Gabrr1<tm1Llu>/Gabrr1<tm1Llu> PMID:12970343
- Gad1 (glutamate decarboxylase 1): Gad1<tm1Tama>/Gad1<tm1Tama> PMID:15654854
- Gclm (glutamate-cysteine ligase, modifier subunit): Gclm<tm1Tdal>/Gclm<tm1Tdal> PMID:23671099
- Gjd2 (gap junction protein, delta 2): Gjd2<tm1Kwi>/Gjd2<tm1Kwi> PMID:15924862
- Glra1 (glycine receptor, alpha 1 subunit): Glra1<spd-ot>/Glra1<spd-ot> PMID:11742725
- Gnaq (guanine nucleotide binding protein, alpha q polypeptide): Gnaq<tm1Soff>/Gnaq<tm1Soff> PMID:11826096
- Gphn (gephyrin): Gphn<tm1Jrs>/Gphn<tm1Jrs> PMID:15689563
- Gpr139 (G protein-coupled receptor 139): Gpr139<tm1.1(KOMP)Vlcg>/Gpr139<tm1.1(KOMP)Vlcg> PMID:31416932
- Gpr88 (G-protein coupled receptor 88): Gpr88<tm1.1(cre/GFP)Rpa>/Gpr88<tm1.1(cre/GFP)Rpa> PMID:23064379
- Gprin3 (GPRIN family member 3): Gprin3<em1Sns>/Gprin3<em1Sns> PMID:31363062
- Gria2 (glutamate receptor, ionotropic, AMPA2 (alpha 2)): Gria2<tm1Phs>/Gria2<tm1Phs> PMID:9811877
- Gria4 (glutamate receptor, ionotropic, AMPA4 (alpha 4)): Gria4<tm1.1Mony>/Gria4<tm1.1Mony> PMID:17296559
- Grik1 (glutamate receptor, ionotropic, kainate 1): Grik1<tm1Sfh>/Grik1<tm1Sfh> PMID:15509753
- Grin1 (glutamate receptor, ionotropic, NMDA1 (zeta 1)): Grin1<tm2Slab>/Grin1<tm1.1Slab> PMID:12657691; Grin1<tm1.1Phs>/Grin1<tm1.1Phs> PMID:10729336
- Grm1 (glutamate receptor, metabotropic 1): Grm1<tm1Kyo>/Grm1<tm1Kyo> PMID:15305863; Grm1<rcw-4J>/Grm1<rcw-4J>
- Gsn (gelsolin): Gsn<tm1Djk>/Gsn<tm1Djk> PMID:9927495
- Hcn1 (hyperpolarization activated cyclic nucleotide gated potassium channel 1): Hcn1<tm1.1Lex>/Hcn1<tm1.1Lex> PMID:18936078
- Hcn2 (hyperpolarization-activated, cyclic nucleotide-gated K+ 2): Hcn2<tm1Ldw>/Hcn2<tm1Ldw> PMID:12514127
- Hcn4 (hyperpolarization-activated, cyclic nucleotide-gated K+ 4): Hcn4<tm1Nnka>/Hcn4<+> PMID:23318872
- Hcrt (hypocretin): Hcrt<tm1Ywa>/Hcrt<tm1Ywa> PMID:12750151
- Il1r1 (interleukin 1 receptor, type I): Il1r1<tm1Imx>/Il1r1<tm1Imx> PMID:19100239
- Insyn1 (inhibitory synaptic factor 1): Insyn1<em1Ssod>/Insyn1<em1Ssod> PMID:31829939
- Jakmip1 (janus kinase and microtubule interacting protein 1): Jakmip1<tm1(KOMP)Vlcg>/Jakmip1<tm1(KOMP)Vlcg> PMID:26627310
- Kcna1 (potassium voltage-gated channel, shaker-related subfamily, member 1): Kcna1<tm1Tem>/Kcna1<tm1Tem> PMID:12611922
- Kcna2 (potassium voltage-gated channel, shaker-related subfamily, member 2): Kcna2<tm1Tem>/Kcna2<tm1Tem> PMID:17634333
- Kcna5 (potassium voltage-gated channel, shaker-related subfamily, member 5): Kcna5<tm1Hket>/Kcna5<tm1Hket> PMID:17055293
- Kcnab1 (potassium voltage-gated channel, shaker-related subfamily, beta member 1): Kcnab1<tm1Sva>/Kcnab1<tm1Sva> PMID:10454353
- Kcnab2 (potassium voltage-gated channel, shaker-related subfamily, beta member 2): Kcnab2<tm1Kmc>/Kcnab2<tm1Kmc> PMID:21209188
- Kcnc2 (potassium voltage gated channel, Shaw-related subfamily, member 2): Kcnc2<tm1Rudy>/Kcnc2<tm1Rudy> PMID:11124984
- Kcnj10 (potassium inwardly-rectifying channel, subfamily J, member 10): Kcnj10<tm1Lst>/Kcnj10<tm1Lst> PMID:11466414
- Kcnk15 (potassium channel, subfamily K, member 15): Kcnk15<tm1(KOMP)Vlcg>/Kcnk15<tm1(KOMP)Vlcg> PMID:39553828
- Kcnq2 (potassium voltage-gated channel, subfamily Q, member 2): Kcnq2<tm2.1Snhr>/Kcnq2<tm2.1Snhr> PMID:24586341; Kcnq2<tm2.1Snhr>/Kcnq2<+> PMID:24586341
- Kcnt1 (potassium channel, subfamily T, member 1): Kcnt1<tm1Dgen>/Kcnt1<tm1Dgen> PMID:35197318; Kcnt1<em1Nju>/Kcnt1<em1Nju> PMID:35197318
- Kctd12 (potassium channel tetramerisation domain containing 12): Kctd12<tm1.1Bet>/Kctd12<tm1.1Bet> PMID:25689571
- Maoa (monoamine oxidase A): Maoa<Tg(H2-K1-Ifnb1)8Seif>/? PMID:10844034
- Mchr1 (melanin-concentrating hormone receptor 1): Mchr1<tm1Blak>/Mchr1<tm1Blak> PMID:15926931
- Mecp2 (methyl CpG binding protein 2): Mecp2<tm1.1Bird>/Y PMID:21068835
- Nalcn (sodium leak channel, non-selective): Nalcn<tm1.1Dren>/Nalcn<tm1.1Dren> PMID:17448995; Nalcn<Drl>/Nalcn<+> PMID:27806374
- nd (nodding): nd/nd PMID:2280222
- Ndn (necdin, MAGE family member): Ndn<tm1.1Mus>/Ndn<+> PMID:17116257
- nmf63: nmf63/nmf63
- Pacsin1 (protein kinase C and casein kinase substrate in neurons 1): Pacsin1<tm1.1Bqu>/Pacsin1<tm1.1Bqu> PMID:21926968
- Pcmt1 (protein-L-isoaspartate (D-aspartate) O-methyltransferase 1): Pcmt1<tm1Shs>/Pcmt1<tm1Shs> PMID:9482793
- Pink1 (PTEN induced putative kinase 1): Pink1<tm1Lex>/Pink1<tm1Lex> PMID:19285945
- Plcl1 (phospholipase C-like 1): Plcl1<tm1Mh>/Plcl1<tm1Mh> PMID:11867528
- Prkn (parkin RBR E3 ubiquitin protein ligase): Prkn<tm1Shn>/Prkn<tm1Shn> PMID:12930822
- Prx (periaxin): Prx<tm1Brp>/Prx<tm1Brp> PMID:10839370
- Reep1 (receptor accessory protein 1): Reep1<Gt(OST398247)Tigm>/Reep1<Gt(OST398247)Tigm> PMID:27638887
- Rgs2 (regulator of G-protein signaling 2): Rgs2<tm1Pngr>/Rgs2<tm1Pngr> PMID:11027316
- Runx3 (runt related transcription factor 3): Runx3<tm1Yg>/Runx3<tm1Yg> PMID:12093746
- Ryr2 (ryanodine receptor 2, cardiac): Ryr2<tm1Slh>/Ryr2<+> PMID:27482086
- S1pr2 (sphingosine-1-phosphate receptor 2): S1pr2<tm1Ajml>/S1pr2<tm1Ajml> PMID:11553273
- Scn10a (sodium channel, voltage-gated, type X, alpha): Scn10a<Psm>/Scn10a<Psm> PMID:22087007
- Scn11a (sodium channel, voltage-gated, type XI, alpha): Scn11a<tm1Mdba>/Scn11a<tm1Mdba> PMID:18096591; Scn11a<tm1.1Ikth>/Scn11a<+> PMID:24036948; Scn11a<tm1Mdba>/Scn11a<tm1Mdba> PMID:24036948; 4 more
- Scn1a (sodium channel, voltage-gated, type I, alpha): Scn1a<tm1Wac>/Scn1a<tm1Wac> PMID:16921370; Scn1a<tm1Wac>/Scn1a<+> PMID:16921370
- Scn1b (sodium channel, voltage-gated, type I, beta): Scn1b<tm1.1Bion>/Scn1b<+> PMID:20628201
- Scn2a (sodium channel, voltage-gated, type II, alpha): Scn2a<tm1Mml>/Scn2a<tm1Mml> PMID:10827969
- Scn2b (sodium channel, voltage-gated, type II, beta): Scn2b<tm1Isom>/Scn2b<tm1Isom> PMID:12481039
- Scn8a (sodium channel, voltage-gated, type VIII, alpha): Scn8a<med-jo>/Scn8a<med-jo>
- Scn9a (sodium channel, voltage-gated, type IX, alpha): Scn9a<em1Wlf>/Scn9a<+> PMID:33323889; Scn9a<em1Wlf>/Scn9a<em1Wlf> PMID:33323889
- Senp2 (SUMO/sentrin specific peptidase 2): Senp2<tm1Eyeh>/Senp2<tm1Eyeh> PMID:25189211
- Sh3rf2 (SH3 domain containing ring finger 2): Sh3rf2<tm1Zhxu>/Sh3rf2<+> PMID:30540932
- Shank3 (SH3 and multiple ankyrin repeat domains 3): Shank3<tm2.2Yhj>/Shank3<tm2.2Yhj> PMID:27161151; Shank3<tm1.1Cya>/Shank3<tm1.1Cya> PMID:31275112
- Slc12a5 (solute carrier family 12, member 5): Slc12a5<tm1Tjj>/Slc12a5<tm1Tjj> PMID:11395011; Slc12a5<tm1Hsav>/Slc12a5<tm1Hsav> PMID:11252384
- Slc32a1 (solute carrier family 32 (GABA vesicular transporter), member 1): Slc32a1<tm1Yyan>/Slc32a1<tm1Yyan> PMID:17418495
- Slc5a3 (solute carrier family 5 (inositol transporters), member 3): Slc5a3<tm1Gtb>/Slc5a3<tm1Gtb> PMID:12582158
- Slc6a4 (solute carrier family 6 (neurotransmitter transporter, serotonin), member 4): Slc6a4<tm2.1Rbl>/Slc6a4<tm2.1Rbl> PMID:22431635
- Slc6a9 (solute carrier family 6 (neurotransmitter transporter, glycine), member 9): Slc6a9<tm1Betz>/Slc6a9<tm1Betz> PMID:14622582
- Sptbn2 (spectrin beta, non-erythrocytic 2): Sptbn2<tm1Mjac>/Sptbn2<tm1Mjac> PMID:20371805
- Sst (somatostatin): Sst<tm1Low>/Sst<tm1Low> PMID:16706848
- Stoml1 (stomatin-like 1): Stoml1<Gt(M038E05)Wrst>/Stoml1<Gt(M038E05)Wrst> PMID:24247984
- Supt16 (SPT16, facilitates chromatin remodeling subunit): Supt16<em1Hguo>/Supt16<+> PMID:36226587
- Tacr1 (tachykinin receptor 1): Tacr1<tm1Nge>/Tacr1<tm1Nge> PMID:11465604
- Tafa4 (TAFA chemokine like family member 4): Tafa4<tm1.1Azmo>/Tafa4<tm1.1Azmo> PMID:24139797
- Thoc2 (THO complex 2): Thoc2<em1Gecz>/Y PMID:38331934
- Tmem74 (transmembrane protein 74): Tmem74<em1Fehan>/Tmem74<em1Fehan> PMID:30886335
- Tph2 (tryptophan hydroxylase 2): Tph2<tm1Mca>/Tph2<tm1Mca> PMID:23467366
- Trpc2 (transient receptor potential cation channel, subfamily C, member 2): Trpc2<tm1Rax>/Trpc2<tm1Rax> PMID:11972034; Trpc2<tm1Dlc>/Trpc2<tm1Dlc> PMID:11823606
- Trpc3 (transient receptor potential cation channel, subfamily C, member 3): Trpc3<Mwk>/Trpc3<+> PMID:19351902
- Trpv1 (transient receptor potential cation channel, subfamily V, member 1): Trpv1<tm1Jul>/Trpv1<tm1Jul> PMID:16943565; Trpv1<tm1Jbd>/Trpv1<tm1Jbd> PMID:10821274; Trpv1<tm1Jul>/Trpv1<tm1Jul> PMID:16327782
- Ube3a (ubiquitin protein ligase E3A): Ube3a<tm1Alb>/Ube3a<+> PMID:9808466; Ube3a<tm1Jwf>/Ube3a<+> PMID:15590147
- Unc80 (unc-80, NALCN activator): Unc80<em1Dren>/Unc80<em1Dren> PMID:32620897; Unc80<em2Dren>/Unc80<em2Dren> PMID:32620897
- Zfhx2 (zinc finger homeobox 2): Zfhx2<tm3Ymri>/Zfhx2<tm3Ymri> PMID:29253101

Further genes annotated to more specific terms (216):
Abcd1, Adcy8, Aldh5a1, Als2, Ank3, Ap3d1, Atp1a3, Atp2b2, Baiap3, Bsn, C1ql1, Cacna1d, Cacna1g, Cacnb4, Cacng2, Canx, Ccl2, Ccr10, Cd86, Cdh23, Cdr1os, Cfap276, Chd7, Chrm3, Chrna3,
Chrna4, Chrna9, Clcn2, Clrn1, Cm, Cngb1, Cntnap1, Cntnap2, Cox6a1, Creb1, Cstb, Dagla, Dhtkd1, Dnm1, Dnm2, Dpp6, Drd2, Drd4, Dync1li1, Ebf2, Egr2, Elavl3, Elfn1, Emx2, Entpd2,
Epm2a, Eps8l2, Erbin, Ermn, Espn, Etv1, Fgfr1, Fig4, Fmr1, Foxo6, Frrs1l, Gabrb1, Gabrb3, Gars1, Gbx1, Gdap1, Git1, Gjb1, Glra2, Gmppa, Gnpat, Grid2, Grik2, Grin3a, Grm5,
Grxcr1, Gsg1l, hb, Hcn3, Hivep2, Hmox2, Hnrnph2, Hnrnpu, Hspb8, Hspg2, Htra2, Ighmbp2, Il6st, Kalrn, Kcne3, Kcnh3, Kcnh6, Kcnh8, Kcnj11, Kcnj16, Kcnk18, Kcnk3, Kcnk9, Kcnma1, Kcnmb2,
Kcnmb4, Kcnn2, Kcnn3, Kcnq3, Kcnq5, Kdm1a, Kit, Klhl18, Lama2, Lamb1, Lamp5, Lep, Lepr, Lgi1, Lpin1, Lrrc4b, Lrrk2, Lrrtm3, Lrsam1, Madd, Map1b, Mbp, Mdga2, Mir96, mneu,
Morc2a, Mpz, Mrgprd, Mtmr2, Myo6, Myo7a, Myzap, n-TRtct5, Ndrg1, Nefm, Neurod1, Nf2, Nfasc, Nfkb1, Nkx6-2, Nos1, Nos1ap, Nos2, Npas2, Nrcam, Nrg1, Nup155, Oprm1, Otoa, Otos,
P2rx3, Pacsin2, Park7, Parl, Parp10, Pax8, Pcdh19, Pdc, Pde10a, Per1, Per2, Per3, Phf6, Phyh, Pkd2l1, Plec, Plp1, Pmp2, Pmp22, Ptchd1, Rai1, ras, Rem2, Rgs14, Sbf2,
Scamp5, Scn4b, Scn5a, Septin8, Sh3tc2, Shc1, Shisa9, Sik3, Slc12a6, Slc16a3, Slc17a7, Slc17a8, Slc1a6, Slc26a5, Slc2a1, Slc2a3, Slc6a3, Slc9a9, Snap91, Sox2, sps, Sstr1, Sstr2, Stmn1, Stmn2,
Stoml3, Tcf4, Tecta, Tectb, Tfap2a, Thrb, Tmem87a, Tnnt2, Tnr, Trpc1, Trpc4, Trpc5, Trpm2, Tspan7, Ugt8a, Whrn
